Organism: Mus musculus
Source: miEAA, miRTarBase mature

microRNAs (2):
- mmu-miR-19b-3p
- mmu-miR-362-5p

microRNA set: Sstr4
